Gene set: regulation of neuron differentiation (GO:0045664)
Species: Drosophila melanogaster
Database: FlyEnrichr library GO Biological Process GeneRIF Predicted zscore
Set type: genes predicted for the term from their co-expression with genes already linked to it

Genes (95):
AGO1 tara hth 18w sinu Zyx N Ten-a ec DCP2 Ptp10D sano sas salm Ephrin Dlish drl Sxl wnd Tollo fw CtBP uif Fas3 fj
jing B-H1 Nrg Cip4 wit dlg1 dlp hbs ewg Psi numb elav toy Cad99C nkd tkv EcR Ser Cad96Ca rols Sema1a ab aPKC ft grh
stan pk TBPH Dll Wnt5 ogre elB RhoGAPp190 shg hh Cirl PlexB chn mirr grn so Toll-7 esn Sema2b fz2 ci ed Pcf11 PlexA trn
dally Egfr Gli gukh heph Dad Inx3 emc ths fz ds noc vari ihog en bowl Eph crb Inx2 Nrx-IV
